Relations of Homo sapiens INMT in curated interaction databases, through Pathway Commons

INMT interacts with KLHL12 (IntAct/BioGRID) [PMID 25416956, 32296183]; LNX2 (IntAct/BioGRID) [PMID 27107012].